Organism: Candida albicans SC5314
Source: Gene Ontology annotations
Aspect: molecular function
Evidence codes: IEA electronic annotation

Genes annotated directly (1):
- CAALFM_C703350CA (aldo-keto reductase superfamily protein): enables, IEA

GO term: indole-3-acetaldehyde reductase (NADPH) activity
Catalysis of the reaction: indole-3-ethanol + NADP+ = (indol-3-yl)acetaldehyde + H+ + NADPH.
Identifier: GO:0047019
Parent terms: is a oxidoreductase activity, acting on the CH-OH group of donors, NAD or NADP as acceptor
